Organism: Danio rerio
Source: Gene Ontology annotations
Aspect: biological process
Evidence codes: IMP mutant phenotype

Genes annotated directly (1):
- apc (APC regulator of WNT signaling pathway): acts upstream of or within, IMP PMID:19374549

GO term: endodermal digestive tract morphogenesis
The process in which the anatomical structures of the endodermal digestive tract are generated and organized. The endodermal digestive tract includes those portions of the digestive tract that are derived from endoderm.
Identifier: GO:0061031
Parent terms: is a digestive tract morphogenesis
